Organism: Gallus gallus
Source: miEAA, miRBase Seed family mature

microRNAs (1):
gga-miR-1713

microRNA set: UCGGAGA
